# actin cytoskeleton

Organism: Mus musculus
Source: Gene Ontology annotations
Aspect: cellular component
Further genes annotated only to more specific terms: 476
Evidence codes: IBA biological aspect of ancestor; IDA direct assay; IEA electronic annotation; IMP mutant phenotype; IPI physical interaction; ISO sequence orthology; ISS sequence or structural similarity; TAS traceable author statement

The part of the cytoskeleton (the internal framework of a cell) composed of actin and associated proteins. Includes actin cytoskeleton-associated complexes.

Genes annotated directly (93):
- Abl1 (Abl proto-oncogene 1, non-receptor tyrosine kinase): located in, IDA PMID:11864995; IEA
- Abl2 (ABL proto-oncogene 2, non-receptor tyrosine kinase): located in, IDA PMID:11752434; IEA
- Ablim1 (actin-binding LIM protein 1): is active in, IBA | located in, IDA PMID:9245787
- Ablim2 (actin-binding LIM protein 2): is active in, IBA | located in, IEA; ISO (part of cell of skeletal muscle; part of skeletal musculature) PMID:17194709
- Abra (actin-binding Rho activating protein): located in, IDA PMID:11983702
- Acta2 (actin alpha 2, smooth muscle, aorta): is active in, IBA | located in, IDA (part of stromal cell; part of testis) PMID:17882221; IEA; ISO PMID:8616889
- Actb (actin, beta): is active in, IBA | located in, ISS; IEA; ISO
- Actg1 (actin, gamma, cytoplasmic 1): is active in, IBA | located in, IDA PMID:15194427; IDA PMID:29891944
- Actn4 (actinin alpha 4): colocalizes with, ISO | located in, IEA; ISO
- Adcy8 (adenylate cyclase 8): colocalizes with, ISS | located in, ISO
- Ahnak (AHNAK nucleoprotein): located in, IEA; ISO; ISS (part of myoblast) PMID:21940993
- Akap13 (A kinase anchor protein 13): colocalizes with, IDA PMID:20139090; IBA
- Ankrd26 (ankyrin repeat domain 26): located in, IDA PMID:18162531
- Arhgap21 (Rho GTPase activating protein 21): is active in, IBA | located in, ISO
- Arhgap32 (Rho GTPase activating protein 32): located in, IDA PMID:12454018
- Arhgap35 (Rho GTPase activating protein 35): located in, IDA (part of fibroblast) PMID:11044403
- Arhgap6 (Rho GTPase activating protein 6): is active in, IBA | located in, IDA PMID:10699171
- Auts2 (autism susceptibility candidate 2): colocalizes with, IDA PMID:25533347
- Baiap2 (brain-specific angiogenesis inhibitor 1-associated protein 2): colocalizes with, ISS; ISO
- Baiap2l1 (BAI1-associated protein 2-like 1): colocalizes with, ISS; IEA; ISO
- Bcar1 (breast cancer anti-estrogen resistance 1): located in, IDA PMID:11864995
- Bin3 (bridging integrator 3): is active in, IBA | located in, IDA (part of muscle cell) PMID:23872330
- Bmf (BCL2 modifying factor): located in, IDA PMID:11546872
- Cgnl1 (cingulin-like 1): located in, IDA (part of epithelial cell; part of collecting duct) PMID:15292197
- Cit (citron): located in, IDA (part of keratinocyte) PMID:9792683
- Coro1a (coronin, actin binding protein 1A): located in, IDA PMID:15800061
- Crk (Crk proto-oncogene, adaptor protein): located in, IDA PMID:11864995
- Crmp1 (collapsin response mediator protein 1): located in, IDA (exists during semaphorin-plexin signaling pathway) PMID:25358863
- Csrp1 (cysteine and glycine-rich protein 1): located in, TAS PMID:10090149
- Dbn1 (drebrin 1): located in, IDA PMID:11991718; IEA; ISO
- Dennd2a (DENN domain containing 2A): is active in, IBA | located in, ISS; IEA; ISO
- Dgkh (diacylglycerol kinase, eta): located in, IDA PMID:27643686
- Dnajc24 (DnaJ heat shock protein family (Hsp40) member C24): is active in, IDA PMID:18765564
- Dst (dystonin): located in, IDA PMID:10428034; IDA PMID:14576348; IDA PMID:16289082; IEA; 1 more
- Enah (ENAH actin regulator): located in, TAS PMID:10069337
- Epb41 (erythrocyte membrane protein band 4.1): located in, ISS PMID:11274145
- Epb41l2 (erythrocyte membrane protein band 4.1 like 2): located in, ISS PMID:11274145
- Espn (espin): is active in, IBA | located in, IDA PMID:10588661; ISO
- Fam107a (family with sequence similarity 107, member A): located in, IDA PMID:21969592; IEA; ISO
- Fer (FER tyrosine kinase): colocalizes with, ISS; IEA; ISO
- Fgr (FGR proto-oncogene, Src family tyrosine kinase): colocalizes with, IDA PMID:15561106
- Fkbp15 (FK506 binding protein 15): located in, IDA (part of neuron; part of dorsal root ganglion) PMID:16756961
- Flna (filamin, alpha): located in, IDA (exists during semaphorin-plexin signaling pathway) PMID:25358863; ISO
- Flnc (filamin C, gamma): located in, TAS PMID:8088838
- Fmn2 (formin 2): colocalizes with, ISS; IEA; ISO | located in, IEA; ISO
- Fscn1 (fascin actin-bundling protein 1): is active in, IBA | located in, ISS; IEA; ISO
- Fscn2 (fascin actin-bundling protein 2): is active in, IBA | located in, IDA PMID:20660251
- Fscn3 (fascin actin-bundling protein 3): is active in, IBA | located in, ISS
- Gabarap (gamma-aminobutyric acid receptor associated protein): located in, IDA PMID:10899939
- Gsn (gelsolin): is active in, IBA | located in, ISO; IEA
- Hax1 (HCLS1 associated X-1): is active in, IBA | located in, IDA PMID:10760273
- Hspb7 (heat shock protein family B (small) member 7): located in, IPI with Flna PMID:10593960
- Iqgap1 (IQ motif containing GTPase activating protein 1): colocalizes with, ISS (part of neuron); IEA | located in, ISO; IEA
- Lcp1 (lymphocyte cytosolic protein 1): located in, IDA PMID:7655078; ISO
- Lima1 (LIM domain and actin binding 1): is active in, IBA | located in, IDA PMID:11179679; IEA; ISO
- Macf1 (microtubule-actin crosslinking factor 1): is active in, IBA | located in, IDA PMID:14636561; IEA; ISO
- Maea (macrophage erythroblast attacher): located in, IDA PMID:16707498
- Mlph (melanophilin): located in, IDA PMID:12221080
- Msrb1 (methionine sulfoxide reductase B1): colocalizes with, IDA PMID:23911929
- Mtss1 (MTSS I-BAR domain containing 1): is active in, IBA | located in, ISS; ISO
- Myl2 (myosin, light polypeptide 2, regulatory, cardiac, slow): colocalizes with, IEA; ISO
- Mylk3 (myosin light chain kinase 3): colocalizes with, IDA PMID:18202317; IBA
- Myo1a (myosin IA): is active in, IBA | located in, ISO; IEA
- Myoz1 (myozenin 1): is active in, IBA | located in, IDA PMID:11114196; IPI with Flna PMID:11114196; IPI with Actn2 PMID:11114196
- Myoz2 (myozenin 2): is active in, IBA | located in, IDA PMID:11114196; IPI with Actn3 PMID:11114196; IPI with Actn2 PMID:11114196
- Myrip (myosin VIIA and Rab interacting protein): located in, IDA PMID:12221080
- Nosip (nitric oxide synthase interacting protein): is active in, IMP PMID:16135813
- Ophn1 (oligophrenin 1): is active in, IBA | located in, IDA PMID:12932438
- Pdlim3 (PDZ and LIM domain 3): located in, IPI with Actn1 PMID:11329061
- Pdxp (pyridoxal (pyridoxine, vitamin B6) phosphatase): colocalizes with, ISS; IEA; ISO
- Peak1 (pseudopodium-enriched atypical kinase 1): is active in, IBA | located in, IDA PMID:20534451; IEA; ISO
- Pknox2 (Pbx/knotted 1 homeobox 2): located in, IDA PMID:15339927
- Rab22a (RAB22A, member RAS oncogene family): located in, IDA PMID:21419809
- Rab5a (RAB5A, member RAS oncogene family): located in, IDA PMID:21419809
- Rflnb (refilin B): located in, IDA PMID:21709252; ISO
- Rinl (Ras and Rab interactor-like): located in, IDA PMID:21419809
- Septin2 (septin 2): located in, TAS PMID:16371649; IEA; ISO
- Shroom4 (shroom family member 4): located in, IDA (part of renal tubule) PMID:17009331
- Specc1l (sperm antigen with calponin homology and coiled-coil domains 1-like): located in, IDA PMID:21703590; IEA; ISO
- Srcin1 (SRC kinase signaling inhibitor 1): is active in, IBA | located in, ISO; ISO PMID:14657239
- Stk38l (serine/threonine kinase 38 like): located in, IDA PMID:15308672
- Svil (supervillin): is active in, IBA | located in, ISO
- Synpo (synaptopodin): is active in, IBA | located in, IDA PMID:9314539; IEA; ISO
- Taok2 (TAO kinase 2): colocalizes with, IDA (part of cerebral cortex neuron; existence overlaps dendrite extension; part of dendritic growth cone; part of cerebral cortex neuron; existence overlaps axon extension involved in axon guidance) PMID:22683681
- Tm4sf19 (transmembrane 4 L six family member 19): located in, IDA PMID:38016540
- Tpm1 (tropomyosin 1, alpha): located in, ISS; ISO; IEA
- Tpm2 (tropomyosin 2, beta): located in, ISS; ISO; IEA
- Triobp (TRIO and F-actin binding protein): is active in, IBA | located in, ISO; IEA
- Twf1 (twinfilin actin binding protein 1): located in, IDA PMID:10669753
- Ush1g (USH1 protein network component sans): located in, IDA PMID:12588794
- Vcl (vinculin): located in, IDA PMID:21048959; IEA
- Wdr1 (WD repeat domain 1): located in, IEA; ISO PMID:10036186; ISO (part of oligodendrocyte) PMID:20631256
- Wipf1 (WAS/WASL interacting protein family, member 1): located in, IDA PMID:12147689

Genes annotated directly: is active in, IBA | located in, IEA (6):
Cfl1, Cfl2, Dstn, Myo15a, Myo6, Myo7a

Genes annotated directly: located in, ISO (74):
- Acaca (acetyl-Coenzyme A carboxylase alpha)
- Aldoa (aldolase A, fructose-bisphosphate)
- Ang (angiogenin, ribonuclease, RNase A family, 5)
- Ang2 (angiogenin, ribonuclease A family, member 2)
- Ang3 (angiogenin, ribonuclease A family, member 3)
- Ang4 (angiogenin, ribonuclease A family, member 4)
- Ankrd23 (ankyrin repeat domain 23)
- Apbb3 (amyloid beta precursor protein binding family B member 3)
- Appl1 (adaptor protein, phosphotyrosine interaction, PH domain and leucine zipper containing 1)
- Arc (activity regulated cytoskeletal-associated protein)
- Atp12a (ATPase, H+/K+ transporting, nongastric, alpha polypeptide)
- Axl (AXL receptor tyrosine kinase)
- Barx2 (BarH-like homeobox 2)
- Bpifb4 (BPI fold containing family B, member 4)
- Cald1 (caldesmon 1)
- Cd274 (CD274 antigen)
- Cdc42ep1 (CDC42 effector protein 1)
- Cdh1 (cadherin 1)
- Cenpq (centromere protein Q)
- Cnr1 (cannabinoid receptor 1)
- Corin (corin, serine peptidase)
- Crocc (ciliary rootlet coiled-coil, rootletin)
- Csnk1d (casein kinase 1, delta)
- D7Ertd443e (DNA segment, Chr 7, ERATO Doi 443, expressed)
- Ddr2 (discoidin domain receptor family, member 2)
- Efr3b (EFR3 homolog B)
- Epha3 (Eph receptor A3)
- Flt1 (FMS-like tyrosine kinase 1)
- Foxa3 (forkhead box A3)
- Gbp2 (guanylate binding protein 2)
- Gbp2b (guanylate binding protein 2b)
- Gfral (GDNF family receptor alpha like)
- Grhl3 (grainyhead like transcription factor 3)
- Ift38 (intraflagellar transport 38)
- Ilk (integrin linked kinase)
- Ints6 (integrator complex subunit 6)
- Iqcg (IQ motif containing G)
- Jup (junction plakoglobin)
- Kansl2 (KAT8 regulatory NSL complex subunit 2)
- Klhl14 (kelch-like 14)
- Kntc1 (kinetochore associated 1)
- Lrrc7 (leucine rich repeat containing 7)
- Map2 (microtubule-associated protein 2)
- Marcksl1 (MARCKS-like 1)
- Mpp4 (membrane protein, palmitoylated 4 (MAGUK p55 subfamily member 4))
- Mylk (myosin, light polypeptide kinase)
- Myo3a (myosin IIIA)
- Ndc1 (NDC1 transmembrane nucleoporin)
- Neurl1b (neuralized E3 ubiquitin protein ligase 1B)
- Nexn (nexilin)
- Npffr2 (neuropeptide FF receptor 2)
- Npm3 (nucleoplasmin 3)
- Ntn1 (netrin 1)
- Nup85 (nucleoporin 85)
- Onecut2 (one cut domain, family member 2)
- Palmd (palmdelphin)
- Pawr (pro-apoptotic WT1 regulator)
- Pkd2l1 (polycystic kidney disease 2-like 1)
- Ppp2r3c (protein phosphatase 2, regulatory subunit B'', gamma)
- Rab8a (RAB8A, member RAS oncogene family)
- Rara (retinoic acid receptor, alpha)
- Rgs22 (regulator of G-protein signalling 22)
- Septin10 (septin 10)
- Septin7 (septin 7)
- Shld2 (shieldin complex subunit 2)
- Siglecg (sialic acid binding Ig-like lectin G)
- Snap25 (synaptosomal-associated protein 25)
- Snca (synuclein, alpha)
- Sppl2b (signal peptide peptidase like 2B)
- Taf5 (TATA-box binding protein associated factor 5)
- Tax1bp3 (Tax1 (human T cell leukemia virus type I) binding protein 3)
- Topbp1 (topoisomerase (DNA) II binding protein 1)
- Trmt10a (tRNA methyltransferase 10A)
- Zfp185 (zinc finger protein 185)

Genes annotated directly: located in, IEA; ISO (29):
- Adam17 (a disintegrin and metallopeptidase domain 17)
- Afap1 (actin filament associated protein 1)
- Aif1l (allograft inflammatory factor 1-like)
- Arsj (arylsulfatase J)
- Carmil2 (capping protein regulator and myosin 1 linker 2)
- Cdc42ep3 (CDC42 effector protein 3)
- Cdc42ep4 (CDC42 effector protein 4)
- Coro1c (coronin, actin binding protein 1C)
- Dapk1 (death associated protein kinase 1)
- Fhl2 (four and a half LIM domains 2)
- Lad1 (ladinin)
- Limch1 (LIM and calponin homology domains 1)
- Lmo7 (LIM domain only 7)
- Ncoa5 (nuclear receptor coactivator 5)
- Palld (palladin, cytoskeletal associated protein)
- Pdlim2 (PDZ and LIM domain 2)
- Pdlim5 (PDZ and LIM domain 5)
- Pdlim7 (PDZ and LIM domain 7)
- Ppp1r12a (protein phosphatase 1, regulatory subunit 12A)
- Prkrip1 (Prkr interacting protein 1 (IL11 inducible))
- Rnd1 (Rho family GTPase 1)
- Septin9 (septin 9)
- Sipa1l1 (signal-induced proliferation-associated 1 like 1)
- Smtn (smoothelin)
- Spry2 (sprouty RTK signaling antagonist 2)
- Swap70 (SWA-70 protein)
- Tmem63b (transmembrane protein 63b)
- Tpm3 (tropomyosin 3, gamma)
- Zyx (zyxin)

Genes annotated directly: is active in, IBA (41):
Actrt2, Myo1f, Avil, Myo1g, Myo5b, Mtss2, Myo5c, Vil1, Actg2, Acte1, Myo7b, Cnn1, Myo1b, Parvg, Flii, Limd2, Vill, Myoz3, Tagln3, Actl10, Espnl, Myo1e, Synpo2l, Ablim3, Dmtn,
Actrt1, Scin, Myo19, Actc1, Myo1h, Tagln2, Actbl2, Arhgap36, Capg, Myo5a, Actl9, Filip1l, Cnn2, Myo1d, Myo1c, Actrt3

Genes annotated directly: located in, IEA (17):
Myo15b Plekhh2 Arpc1b Arpc2 Plekhh1 Ctnna1 Utrn Actn3 Plekhh3 Arpc5 Myo10 Arpc4 Kptn Ctnna2 Arpc1a Ttn Arpc5l

Genes annotated directly: is active in, IBA | located in, IEA; ISO (10):
Acta1, Cnn3, Cttnbp2nl, Filip1, Luzp1, Mprip, Parva, Parvb, Synpo2, Ttc17

Genes annotated directly: located in, ISS; IEA; ISO (5):
- Ezr (ezrin)
- Klhl2 (kelch-like 2, Mayven)
- Myh9 (myosin, heavy polypeptide 9, non-muscle)
- Rigi (RNA sensor RIG-I)
- Stoml2 (stomatin (Epb7.2)-like 2)

Genes annotated directly: located in, ISS; ISO (7):
Catip Clic5 Dhx9 Gas2l3 Hnrnpc Klhl17 Tpm4

Genes annotated directly: located in, ISO; IEA (6):
- Ppp1r9a (protein phosphatase 1, regulatory subunit 9A)
- Ppp1r9b (protein phosphatase 1, regulatory subunit 9B)
- Pdlim1 (PDZ and LIM domain 1 (elfin))
- Stk17b (serine/threonine kinase 17b (apoptosis-inducing))
- Pdlim4 (PDZ and LIM domain 4)
- Anln (anillin, actin binding protein)

Shown not to apply (1):
- Sgpp1 (sphingosine-1-phosphate phosphatase 1): located in, IDA PMID:12235122

Identifier: GO:0015629
Parent terms: is a cytoskeleton
Child terms with annotated genes: striated muscle thin filament (23); dynactin complex (8); actin filament (135); Arp2/3 protein complex (9); F-actin capping protein complex (9); myosin complex (54); cortical actin cytoskeleton (96); actin filament bundle (109); actomyosin (108); actin-based cell projection (322); postsynaptic actin cytoskeleton (21); presynaptic actin cytoskeleton (2)
